Organism: Homo sapiens
Source: ChEA3 tissue library, brain
Content: genes co-expressed with the factor in samples of this tissue

Co-expressed genes (300):
H3-3B, PLAUR, DCBLD2, ITGA5, ITGB1, ARRDC3, TGFB1, LOXL2, TNFRSF10D, ARF4, SEC24D, CD109, LOX, SGPL1, TOB1, PLOD2, EMP1, MYOF, TRAM2, P4HA1, PTGFRN, CALU, HIF1A, MLPH, TIMP1,
FOS, SLC20A1, PLP2, COL6A2, TAGLN2, EGR1, CAV1, WNT5A, SERPINE1, F2RL1, HSP90AB1, PPIB, MMP2, PLOD1, RP3-323B6.1, NIBAN2, NT5E, APCDD1L, MIDEAS, MMP14, PLAU, IQGAP1, P4HB, LOXL1, NT5DC2,
FBN1, S100A11, BZW1, AKAP3, MSN, ANXA1, VCL, FKBP9, FXYD5, KIRREL1, LAMC1, CAP1, SERPINH1, ITGA3, SPOCD1, MVP, TIA1, TRIB1, RRM1, TNFRSF12A, FLNC, MAPK1IP1L, GNG12, SNAI2, TGFBR2,
ADAM9, ELK3, CD164, FN1, PXN, TUBA1A, COPB1, TGFBI, LIF, AHR, ANXA5, SVIL, GALNT5, MAGED2, SLC43A3, LAMB1, PXDN, TPM4, SEC61A1, COL6A3, ITGB3, FKBP10, COL6A1, FOXL1, LAPTM4A,
INHBA, XRCC5, EFEMP2, MRPS18AP1, ADAMTSL1, TGFB1I1, SRSF10, EMP3, ITGA11, FSTL1, FDFT1, KDELR2, XRRA1, TRAM1, RTL3, HSP90AA1, WWTR1, DDX5, PTP4A1, EHD2, NRP1, MCM3, LDLR, GALNT10, ADAM12,
PHLDA1, LGALS1, OSMR, RP11-16E23.4, TGFBR1, BMP1, TCIRG1, PTGER2, CAPG, DMRT3, GNAI3, CAVIN1, COL1A2, TUBB, GLIPR1, ERRFI1, SHC1, WTAP, TXNDC5, SPARC, P4HA2, GPX8, WDR1, SRSF6, STT3A,
TMBIM6, CPAP, RP1-272E8.2, CAPN2, CNN2, LTBP2, RHOC, SRPX, P3H1, FBLN1, CASP2, CCNT1, PARVA, CPNE1, TBX18, PDIA3, FAM24B, CDY10P, MYL12A, HBP1, GRN, KIF23, KDELR3, HEG1, GARIN5B,
BNIP3L, MYC, PDLIM3, SLC22A14, RP11-147L13.7, CLK1, CBX1P4, ZNF410, HNRNPC, ADAMTS14, NANOGP8, MORF4L2, IGKV1D-17, IRAK1, IQCB1, WEE1, CAVIN3, CCN2, HNRNPF, FAM114A1, MEST, FOXM1, CD2AP, ETNK1, MYH9,
MARCHF7, SLFN5, OR4F7P, STC1, CNOT9, OR52L2P, BNIP3P29, RAB33B, DNAJA1, COL1A1, NFIA, ADM, TEX47, ADAMTS12, HDAC9, THUMPD1, MTND2P4, ECE1, TRA2A, CALR, PARP4, CCDC14, ZNF709, CCDC142, AKAP13,
SRPRB, COL5A1, COPZ2, CKAP4, VKORC1, S100A6, ANPEP, OR4R1P, PIEZO1, GFPT2, NXF1, ERAP2, SH2B3, THBS1, CORO1C, ARMC1, POSTN, UBE2V2P4, EVC, CPNE3, CAV2, RPS4XP23, PSMB5, S100A10, KRT79,
DPYSL2, RP11-100E13.3, MFAP2, NONO, IL6, SYNE2, CTNND1, CDKN2B, IFI16, ULBP1, NID2, SLCO4C1, RP11-1280N14.3, S100A16, CGB8, COPZ1, ATRAID, ILF2, GDI2, COL4A1, POLR2B, RAI14, GJD3, DERL2, RPL7,
PDCD1LG2, ALDH18A1, SLC16A1, ZWILCH, COL4A2, IL1R1, EML1, ADAM10, FAM111A, PSMD13, GANAB, UGCG, POGLUT3, CBX5, ARSI, CASP3, SEMA3C, NFIB, ARSJ, KLF7, STMN1, LAMA4, ZNF486, MFN1, IER3

Transcription factor: KLF10 (KLF transcription factor 10)
